Organism: Canis lupus familiaris
Source: Gene Ontology annotations
Aspect: biological process
Evidence codes: IBA biological aspect of ancestor; IEA electronic annotation; ISS sequence or structural similarity

Genes annotated directly (6):
- CHRNA10 (cholinergic receptor nicotinic alpha 10 subunit): involved in, IBA
- TMC1 (transmembrane channel like 1): involved in, IBA; IEA
- KIT (KIT proto-oncogene, receptor tyrosine kinase): involved in, ISS; IEA
- WHRN (whirlin): involved in, IEA
- TMC2 (transmembrane channel like 2): involved in, IBA; IEA
- KCNQ1 (potassium voltage-gated channel subfamily Q member 1): involved in, IEA

GO term: detection of mechanical stimulus involved in sensory perception of sound
The series of events involved in the perception of sound vibration in which the vibration is received and converted into a molecular signal.
Identifier: GO:0050910
Synonyms: detection of sound; hearing, sensory transduction of sound; perception of sound, detection of mechanical stimulus; perception of sound, sensory detection of mechanical stimulus; perception of sound, sensory transduction of mechanical stimulus; sensory detection of mechanical stimulus during perception of sound
Parent terms: is a nervous system process; is a detection of mechanical stimulus involved in sensory perception; part of sensory perception of sound
